Transcription factor: TSHZ1 (teashirt zinc finger homeobox 1)
Species: Homo sapiens
Database: ChEA3 tissue library, heart
Content: genes co-expressed with the factor in samples of this tissue

Co-expressed genes (300):
IQSEC1, PHF2, TOB2, SAP30L, SMARCA2, MCF2L, PITPNM2, SATB1, NFIA, MEF2D, TRAK1, EZH1, DIPK2B, DOCK6, OSBPL1A, PDZD2, SPARCL1, PRXL2C, PTGR3, PCDH12, ANKH, CYTH1, TNXB, GRK5, PARVB,
TNS2, TNS1, ARPIN, DUSP3, UPB1, S1PR1, MMRN2, MTUS1, EPN2, PDZRN3, NR3C2, GAS7, UBE2D4, GIMAP6, ICOSLG, GFOD1, FEM1A, THRA, ARHGAP31, C1orf21, DUSP22, RILPL1, PCMTD2, PPP2R5A, GUCD1,
NLRC3, SNX1, CDH23, ANKS1A, TARS3, KANK2, RBFOX1, MXI1, SAMD4A, EGLN1, ST3GAL1, IDH2, CRY2, GPR157, ESAM, FBXL17, OLFML2A, KLHL36, LDLRAD4, CIPC, TRIM69, NFIC, ASB8, FLT4, SDHA,
INSR, DLL4, MED9, PTPRM, RNF144A, MSI2, CLIC5, DNAAF9, PPARA, BICD2, PMP22, PLPP3, AQP1, PPP2R5C, RRAGD, TMEM50B, TBC1D4, NDUFA10, PABIR1, TACC2, DENND2A, FAM120A, LYRM1, SLC12A7, AMIGO1,
TM2D3, ANKRD9, SLAIN2, ZNF835, KL, PPARGC1B, LDAF1, PHLDB1, ARHGEF37, ADGRF5, LONRF2, SPG7, CSGALNACT1, ABR, GPRC5B, LRRC57, CPEB3, ACSS2, MPRIP, SLC41A1, MAP3K6, EIF4E3, CD34, ILRUN, SESN1,
RCOR3, SRL, NDUFS1, ADPRHL1, STX8, SLC48A1, IBA57, ARAP3, PGM5, ANAPC16, RMDN1, FCHO2, SGCB, COQ8A, ALPK3, MKNK2, PARP9, YAF2, CASKIN2, FCHSD2, HADHA, NFE2L1, AKAP1, CLUH, BCL2L13,
MLLT6, USP2, TAPBP, TJP2, SAR1B, PIGP, MINDY1, ARHGAP27, ALS2CL, FITM2, STARD8, CLK4, MLIP, COBL, SIRT2, NNT, SMTN, CD300LG, NIPSNAP2, NDUFA9, ARHGEF7, FBXO3, ZZEF1, SCHIP1, ITGA1,
APOOL, PARM1, SCARF1, LDB3, ZHX2, ATP1A3, RDH13, PTGR2, COL15A1, AFF1, PLPBP, LRIG1, HSPA4L, AK3, BIVM, USP13, CKM, MAP4, OBSCN, CPAMD8, CLMN, FAXDC2, PURA, MITF, EBF2,
GSN, LMBRD1, TRIM68, DCN, CEBPZOS, SCN5A, CUL4A, PPTC7, SLC25A4, SORBS1, BICRAL, SVIL, TPPP, TGFBR3, TRUB2, ISCA1, HEYL, SLC27A1, DELE1, PPP1R3D, HADHB, BTNL9, MFSD6, RAB6B, TDRD10,
DLL1, CDH5, NDUFB5, ATP8A1, JMJD6, PRKACA, AKAP19, NRN1, PLXDC1, MIDEAS, KIF1C, CYSLTR2, MINDY2, RASSF3, SH3BP2, KPNA4, PPID, MTMR10, FLT1, ARMH3, FLCN, RHOQ, TIMM21, RBL2, FBXO31,
TXNIP, CLEC1A, EBF1, ADRB1, DOCK9, TSPYL1, EEF1A2, RERG, ITIH5, CNNM4, GBP4, GIMAP5, CYP4V2, POU6F1, PROB1, VN1R1, ABLIM1, NHLRC2, MGAT4A, LYRM7, TBC1D8, PKD1L1, CTSH, IGIP, TMEM127,
TACC1, ATG14, ATP1A2, IL3RA, IFNGR1, ADPRH, SIDT1, ARHGEF15, KANK1, KLC1, TINAGL1, RASAL2, PCDHB16, GYPC, BORCS7, C1orf115, ACO2, HSPA12B, PCBD2, PDSS2, PAG1, DENND4B, LOXHD1, RAPGEF3, ABCC9
